# NatB complex

Organism: Drosophila melanogaster
Source: Gene Ontology annotations
Aspect: cellular component
Evidence codes: IBA biological aspect of ancestor; IDA direct assay; IPI physical interaction; NAS non-traceable author statement

A conserved complex that catalyzes the transfer of an acetyl group to the N-terminal residue of a protein acceptor molecule that has a Met-Glu, Met-Asp, Met-Asn, or Met-Met N-terminus. In Saccharomyces the complex includes Nat3p and Mdm20p.

Genes annotated directly (4):
- CG31730 (uncharacterized protein): part of, IBA
- Naa20A (N(alpha)-acetyltransferase 20 A): part of, IDA PMID:23152593; NAS PMID:26861501; IBA
- Naa20B (N(alpha)-acetyltransferase 20 B): part of, IBA
- psidin (phagocyte signaling impaired): part of, IPI with Naa20A PMID:23152593; NAS PMID:26861501; IBA

Identifier: GO:0031416
Synonyms: N-terminal acetyltransferase B complex
Parent terms: is a N-terminal protein acetyltransferase complex
